H3K4me1_Colon Smooth Muscle
Homo sapiens, Harmonizome dataset Roadmap Epigenomics Histone Modification Site Profiles

Set type: histone modification site profile
Association: gene-histone modification site profile associations by modification of histone near gene in cell or tissue
Measurement: histone DNA-binding by ChIP-seq

Genes (1936):
AACS, AARS2, ABAT, ABCA2, ABCC3, ABHD1, ABITRAM, ABLIM2, ABRAXAS1, ABT1, ACAD10, ACAD8, ACHE, ACOT7, ACP3, ACP5, ACSM3, ACSS2, ACTR10, ACTR3C, ACTR5, ACY1, ACYP2, ADAM22, ADAM23,
ADAMTS3, ADAMTS7, ADORA1, ADPGK, ADPRH, ADPRHL1, ADRA1B, ADSS1, ADTRP, AFG1L, AFG2B, AFG3L1P, AGAP3, AGBL2, AGO3, AGTPBP1, AHCY, AHCYL2, AHSA1, AIFM2, AIG1, AIRIM, AK7, AK8, AKT1,
ALDH16A1, ALDH3A2, ALDH6A1, ALG1, ALG5, ALG6, ALK, ALKBH1, ALKBH6, ALOX12, ALPK2, ALX1, ALYREF, AMBRA1, AMDHD1, AMER2, ANAPC11, ANKRD26, ANKRD28, ANKRD31, ANKRD35, ANKRD49, ANKRD6, ANKRD63, ANKRD9,
ANLN, ANXA2R, AOPEP, AP1G2, AP3B2, APEX2, APH1B, APOBEC3B, APOBEC3C, APRT, AQP11, AQP3, ARB2A, ARC, ARHGAP20, ARHGAP33, ARHGEF16, ARIH2OS, ARL16, ARL5C, ARL6, ARL6IP4, ARMC6, ARMH4, ARNT2,
ARRDC1, ARRDC2, ARSA, ART5, ARV1, ASAP1, ASB3, ASB7, ASCL1, ASXL3, ATAD2, ATF1, ATG9A, ATOH1, ATP5PD, ATP6AP1, ATP6V1F, ATP7B, ATP8A1, ATP8B2, ATXN1L, ATXN7L2, AUNIP, AUP1, AURKB,
AVPR2, B4GALNT3, BAD, BAG1, BAIAP3, BANF1, BAP1, BASP1, BASP1-AS1, BATF3, BBOF1, BBOX1, BBS1, BBS4, BBS7, BCAM, BCAN, BCAS3, BCL2L12, BCL3, BCO1, BEAN1, BET1L, BFAR, BICDL1,
BICRAL, BIK, BLM, BLOC1S1, BLOC1S1-RDH5, BLOC1S5, BLOC1S5-TXNDC5, BLTP3A, BLZF1, BMI1, BOLA3, BOLA3-DT, BPGM, BPHL, BRAP, BRCA1, BRF1, BRIP1, BRIX1, BRMS1, BSN, BSN-DT, BST1, BST2, BTBD9,
BUB1, BUB1B, BYSL, C11orf42, C12orf42, C15orf40, C16orf86, C17orf75, C18ORF21, C18orf54, C19orf44, C1orf174, C1orf53, C1QTNF4, C1RL-AS1, C2orf15, C2orf76, C5orf34, CA13, CACFD1, CACNA2D3, CACNB4, CALY, CAMTA2, CAPN10,
CAPN15, CASP9, CBX5, CC2D1B, CCDC121, CCDC124, CCDC134, CCDC137, CCDC138, CCDC15, CCDC171, CCDC184, CCDC24, CCDC25, CCDC3, CCDC39, CCDC43, CCDC51, CCDC83, CCN2, CCNA1, CCNA2, CCNB1, CCNB2, CCNE2,
CCNF, CCNG2, CCNJ, CCNQ, CCT6A2P, CD1D, CD226, CD58, CD8A, CDA, CDC25A, CDC50CP, CDC6, CDC7, CDCA7, CDIN1, CDK10, CDK18, CDK19, CDK2, CDK20, CDKN2A, CDKN2B, CDKN2B-AS1, CDNF,
CDS1, CELF4, CENATAC, CENPA, CENPBD1P, CENPE, CENPF, CENPH, CENPO, CENPQ, CENPU, CEP126, CEP131, CEP135, CEP152, CEP250, CEP70, CEP72, CEP76, CEP97, CFAP126, CFAP221, CFAP263, CFAP299, CFAP418,
CFAP44, CFAP61, CFAP69, CFAP70, CFAP73, CFAP90, CFAP91, CFAP92, CFDP1, CHAF1B, CHCHD4, CHCHD6, CHCHD7, CHD1, CHD4, CHD5, CHDH, CHFR, CHL1, CHLSN, CHMP1A, CHMP4A, CHMP5, CHRNA5, CIART,
CIBAR1, CIBAR1-DT, CIMAP3, CIMIP6, CIP2A, CIT, CKAP2L, CLBA1, CLCN5, CLDN4, CLEC3B, CLN6, CLSTN3, CLYBL, CMPK2, CMTM2, CNPY2, CNTN5, CNTN6, CNTNAP2, COA4, COL13A1, COL25A1, COL4A5, COLCA1,
COLQ, COMMD4, COPA, COPG1, COPG2, COPS2, COQ3, CORO6, COX11, COX4I1, COX6A2, CPA1, CPAP, CPE, CPLANE2, CPNE8, CPT2, CR1L, CR2, CRAMP1, CRELD2, CRIP2, CRIPT, CROT, CRPPA,
CRTAC1, CRYGN, CRYZ, CSF1R, CSNK1G1, CSTPP1, CTC1, CTDP1, CTNNA3, CTSF, CUEDC1, CUEDC2, CXADR, CXCL2, CXCL3, CYB5D1, CYP1B1, CYP24A1, CYP26A1, CYP4F12, CYP4F24P, CYRIB, D2HGDH, DAG1, DAPK2,
DCDC1, DCTN5, DCTPP1, DDO, DDX11, DDX27, DDX28, DDX41, DDX51, DDX59, DDX60L, DEDD2, DENND10, DENND10P1, DENND6B, DEPDC1, DEPDC1B, DERL3, DESI1, DGAT1, DGCR6L, DGKI, DHCR24, DHDH, DHFR,
DHRS11, DHRS4, DHX30, DHX40, DHX57, DIPK1B, DIPK1C, DKK1, DKK2, DLAT, DLG2, DLGAP2, DLGAP5, DLX1, DMAC2L, DMAP1, DMC1, DNAAF11, DNAAF3, DNAAF8, DNAH11, DNAH6, DNAI2, DNAI3, DNAJB14,
DNAJC10, DNAJC11, DNAJC24, DNAJC28, DNAL4, DNM3, DNMBP-AS1, DNPH1, DONSON, DPF3, DPH2, DPH3, DPH6, DPM1, DPT, DPY19L3, DPYSL2, DPYSL5, DRC5, DRC9, DSP, DSTYK, DTWD1, DTWD2, DTX3,
DUS2, DUSP1, DUSP23, DUSP4, DUT, DXO, DYNLRB2, DYNLT4, DYNLT5, DZANK1, DZIP3, E2F5, EAF1, EBF2, ECI1, ECM2, EEF1AKMT3, EEF1D, EEF1G, EEF2, EFNA4, EFNB3, EGF, EGFEM1P, EGFLAM,
EGR3, EIF1AD, EIF3D, EIF3I, ELAPOR2, ELL3, ELMOD1, ELOVL1, ELOVL3, ELOVL4, ELOVL7, ELP1, EMC6, EMC8, EMID1, EMSY, ENGASE, ENHO, ENPP4, ENPP5, ENTPD5, ENTR1, ENTREP2, EPB41L4A, EPHA1,
EPHA5, EPHA6, EPHB2, EPN3, ERAL1, ERBB2, ERBB3, ERCC1, ERG28, ERGIC3, ERLEC1, ERLIN1, ERN1, ESF1, ESR2, ESRP1, ETNK2, ETNPPL, ETV4, EVC2, EVX2, EWSAT1, EXO1, EXO5, EXPH5,
FAAP100, FAF1, FAHD2A, FAIM, FAM110C, FAM111B, FAM135A, FAM151B, FAM156A, FAM161A, FAM178B, FAM185A, FAM201A, FAM218A, FAM222B, FAM227B, FAM234A, FAM241B, FAM24B, FAM24B-CUZD1, FAM3A, FAM78B, FAM81A, FAM91A1, FANCE,
FANCI, FASTKD3, FBLIM1, FBN2, FBXL18, FBXL6, FBXL9P, FBXO10, FBXO2, FBXO4, FBXW9, FDX2, FDXACB1, FDXR, FER1L6-AS1, FERD3L, FERMT3, FGD3, FGF12, FGF14-IT1, FHIP1A, FHIT, FIBCD1, FIGNL1, FKBP5,
FKTN, FLJ44635, FLRT3, FLYWCH2, FNDC4, FNDC9, FNTB, FOLR1, FOXN2, FOXRED1, FRAS1, FREM2, FREM3, FRMD8, FRMPD1, FTCDNL1, FXYD5, G0S2, GAB2, GALK2, GALNS, GALNT16, GALNT5, GALNT6, GAP43,
GAPVD1, GATA4, GATB, GBX2, GCA, GCC2, GCSH, GDAP1, GDAP2, GDF5, GDF7, GFER, GFUS, GGACT, GGCX, GGH, GGN, GINM1, GINS1, GINS2, GINS3, GJB2, GJC3, GLB1L2, GLB1L3,
GLDC, GLO1, GLYATL1, GMEB1, GMIP, GNAZ, GNG7, GNMT, GOLGA8B, GOLT1B, GON7, GPALPP1, GPATCH3, GPATCH4, GPC2, GPC5, GPR161, GPR39, GPR52, GPR63, GPRC5B, GPRC5C, GPS1, GPT2, GREM1,
GRID2, GRIN2A, GRIN3A, GRK4, GRM8, GRWD1, GSDMD, GSS, GSTM4, GSTTP2, GTF2H1, GTF2IRD1, GTSE1, GTSE1-DT, GUCY1A2, GUCY2EP, GUSB, GZF1, H2AC11, H2AC15, H2AC17, H2AC25, H2AC8, H2BC10, H2BC17,
H2BC26, H2BC5, H2BC6, H2BC9, H4C3, H4C4, HACD2, HAUS3, HAUS5, HBM, HBQ1, HCG25, HDAC11, HDAC6, HDAC9, HEBP2, HECTD4, HELLS, HEMK1, HEY2, HGS, HHAT, HHIPL1, HIGD2A, HIGD2B,
HIP1R, HIRIP3, HJURP, HLA-L, HMCN1, HMGA2, HMOX1, HMX3, HNF1A, HNRNPA1L2, HOPX, HOXB9, HOXC8, HPCAL4, HPDL, HPS1, HPS5, HPSE, HRAS, HS3ST1, HS3ST2, HS3ST3B1, HSCB, HSD11B2, HSD17B1,
HSD17B13, HSD17B14, HSD3B7, HSPA14, HSPB3, HSPBAP1, HVCN1, HYI, HYKK, ICA1L, ICAM5, ICOSLG, IDH3G, IDNK, IDO1, IDUA, IFI16, IFI30, IFIT1, IFNLR1, IFT22, IFT54, IGFBP3, IGHMBP2, IGSF10,
IL10RA, IL10RB, IL13RA1, IL15RA, IL17D, IL17RB, IL1RAP, IMP4, IMPA2, INIP, INPP5F, INPP5J, INSM2, INTS15, INTS5, INTU, IQGAP3, IQUB, IRAK3, IRGQ, ISL1, ISLR2, ISYNA1, ITGAE, ITPKA,
JPH1, JPT2, KANK1, KCNA1, KCNAB2, KCND1, KCND3, KCNH1, KCNJ2, KCNJ3, KCNJ5, KCNJ5-AS1, KCNMB4, KCNN2, KCNQ5, KCTD13, KCTD18, KDELR3, KDM1B, KDM8, KIAA0586, KIAA0825, KIAA1328, KIAA1549, KIAA1614,
KICS2, KIF18B, KIF19, KIF26B, KIF3B, KIRREL3, KL, KLHDC9, KLHL2, KLHL4, KLHL40, KMT5C, KNL1, KNOP1, KPNA2, KPTN, KRT10-AS1, KY, L2HGDH, LAMTOR5, LBX2, LDHD, LETMD1, LGALS8-AS1, LGALSL,
LGI2, LGMN, LGR5, LIG1, LIMK1, LIN52, LIN9, LINC00111, LINC00339, LINC00467, LINC00471, LINC00482, LINC00574, LINC00612, LINC01587, LINC01816, LINS1, LIPT2, LIX1L, LMBR1, LMF2, LOC100128398, LOC100128714, LOC100129518, LOC100130238,
LOC100130950, LOC100131655, LOC100132111, LOC100240735, LOC100270746, LOC100270804, LOC100288181, LOC100379224, LOC100499489, LOC100505715, LOC100506178, LOC100506472, LOC283731, LOC284798, LOC284865, LOC286189, LOC339529, LOC339807, LOC340357, LOC344967, LOC389705, LOC399815, LOC400548, LOC440461, LOC63930,
LOC643923, LOC644554, LOC645434, LOC646626, LOC728323, LOC728743, LOC729506, LPIN3, LPL, LRFN3, LRP2, LRRC17, LRRC3B, LRRC41, LRRC49, LRRC61, LRRC75B, LRRK1, LRRN4CL, LRRTM1, LTAP1, LTBR, LUZP6, LVRN, LYRM2,
LYRM4, LZTR1, MAGEH1, MAK16, MAN2B2, MAN2C1, MAP1LC3B2, MAP1S, MAP3K6, MAPK11, MAPK9, MARCKSL1, MAST2, MASTL, MATCAP2, MATN2, MBLAC2, MCC, MCF2L2, MCM10, MCM2, MCM5, MCM8, MCMDC2, MCTP1,
ME1, MECOM, MED12, MED19, MED20, MED30, MEGF11, MELTF-AS1, MEOX2, MESP2, MET, METAP1D, METTL1, METTL14, METTL17, METTL25B, METTL26, METTL2B, METTL6, MFSD2A, MGAT2, MGC72080, MGMT, MIGA1, MIR103A2,
MIR107, MIR1180, MIR1227, MIR1248, MIR1292, MIR148A, MIR152, MIR155HG, MIR181A2, MIR1915HG, MIR200C, MIR210HG, MIR2110, MIR216B, MIR29B1, MIR3136, MIR3153, MIR320A, MIR34B, MIR34C, MIR3615, MIR3664, MIR3692, MIR3926-2, MIR3978,
MIR4251, MIR4257, MIR4276, MIR4278, MIR4434, MIR4519, MIR4657, MIR4767, MIR4779, MIR573, MIR605, MIR624, MIR92B, MIS18A, MISO1, MKI67, MLNR, MMP11, MMUT, MNMIP1, MOCS3, MORC2, MORN2, MPC1, MPI,
MPND, MPP3, MPV17, MRE11, MREG, MRM2, MRPL1, MRPL10, MRPL12, MRPL20, MRPL21, MRPL38, MRPL55, MRPL9, MRPS26, MRPS30, MSH2, MSH3, MSI1, MSMO1, MST1R, MT1DP, MT1F, MT1JP, MT2A,
MTA3, MTIF2, MTIF3, MTPN, MTRR, MTX3, MUSK, MVB12A, MVD, MX2, MYADM, MYBBP1A, MYBL1, MYCBP, MYCNOS, MYH7B, MYLK, MYOM2, MYRIP, N4BP2, NAA38, NABP1, NACC1, NAGPA, NANP,
NAPRT, NARF, NAT9, NAXE, NBPF3, NBR2, NCAPD2, NCAPG2, NCAPH, NCSTN, NDUFAF1, NDUFAF5, NDUFAF8, NDUFS7, NDUFS8, NECTIN1, NEFH, NEFL, NEFM, NEIL3, NEK10, NEK2, NEK3, NEK4, NEK5,
NELFB, NENF, NEU1, NEURL2, NEUROG2, NFATC2, NFE2, NGDN, NGLY1, NHERF1, NHLRC1, NICN1, NIM1K, NIPAL3, NIT2, NKAPP1, NKIRAS1, NKRF, NKX3-1, NLGN3, NLRP1, NLRP14, NME5, NME7, NNMT,
NOL11, NOL3, NOL4, NOL9, NOP10, NOP14, NOP16, NOP9, NPBWR1, NPHP4, NPM2, NPY1R, NPY5R, NR1H4, NR4A2, NRG3, NRIP2, NRN1L, NSL1, NSMCE1, NSMF, NSUN2, NSUN5, NT5C, NT5DC2,
NTAQ1, NTF3, NUBP2, NUDT1, NUDT14, NUDT15, NUDT17, NUDT21, NUDT7, NUDT8, NUF2, NUFIP1, NUP93, NUSAP1, NXT1, OFD1, OGFOD1, OGFOD3, OIP5, OLIG1, OLIG2, OMD, ORMDL3, OSBP2, OSBPL1A,
OSBPL3, OSGEPL1, OTULINL, OXLD1, OXNAD1, P2RX6, P2RX7, P3H4, PAAF1, PACS1, PAFAH1B3, PALB2, PALM, PALM2AKAP2, PALMD, PAM, PAN2, PANK1, PAPLN, PARP14, PARP3, PARP4, PARP6, PARPBP, PATJ,
PAX1, PAXBP1-AS1, PBK, PC, PCDH1, PCDH17, PCDH20, PCDHAC1, PCDHAC2, PCGF2, PCOTH, PCSK1, PDCD2, PDE4D, PDE8B, PDK1, PDP2, PDSS1, PECAM1, PEMT, PENK, PEPD, PEX11G, PEX13, PEX16,
PEX7, PFKM, PFN4, PGAP3, PGCKA1, PGGHG, PGM1, PGM2L1, PHETA1, PHLDA2, PHTF2, PHYHIPL, PICK1, PIGU, PIGW, PIGY, PIGZ, PIK3AP1, PIK3R3, PIM2, PIMREG, PIP5K1B, PKD2L2, PLA1A, PLAG1,
PLCB2, PLCE1, PLCXD2, PLEK2, PLEKHA7, PLEKHF1, PLEKHG5, PLEKHH2, PLEKHH3, PLEKHM2, PLK1, PLOD3, PLPP5, PLS1, PLXDC1, PM20D1, PMEL, PMEPA1, PMM1, PMM2, PNMA2, PNMA8A, POC1A, PODNL1, PODXL2,
POLD3, POLQ, POLR3D, POLR3F, POLR3G, POM121L2, POMT1, POP4, POP5, POP7, POSTN, PPHLN1, PPIEL, PPIH, PPIL3, PPIL6, PPM1M, PPP1CA, PPP1R13B, PPP1R14C, PPP1R16B, PPP1R1A, PPP1R36, PPP1R42, PPP1R7,
PPP2R2C, PPP4R4, PQBP1, PRC1, PRELID1, PRKAB2, PRKAR1B, PRKG1, PROK2, PRORP, PRPF31, PRPF6, PRR19, PRR7, PRXL2A, PSAT1, PSMC3IP, PSMD1, PSMD13, PSMD3, PSMD5, PSRC1, PSTK, PSTPIP1, PTCD3,
PTGDR, PTGER1, PTK2B, PTK7, PTPN3, PUS7, PWP1, PXDNL, PXMP4, QNG1, QPCTL, QRSL1, RAB15, RAB29, RAB2B, RAB36, RAB3A, RAB3C, RAB40B, RAB4B, RAB4B-EGLN2, RAB5IF, RABEP2, RABEPK, RABGAP1L,
RABGEF1, RACGAP1, RAD1, RAD51, RAD51AP2, RAD54B, RAD54L, RAET1K, RAET1L, RAI14, RALYL, RAMAC, RANBP1, RANBP9, RAVER1, RBFA, RBIS, RBM19, RBM33, RBM8A, RECQL, REM1, RETREG1, REX1BD, RFK,
RFNG, RFXANK, RGS5, RHBDD2, RHBDL2, RHEBL1, RHOD, RHPN1, RHPN1-AS1, RIMKLA, RIPOR3, RNASEH1, RND1, RNF32, RNF32-DT, RNF4, RNGTT, RNLS, ROBO2, ROGDI, ROPN1L, RPF2, RPL15, RPL23AP53, RPL36AL,
RPL7A, RPL7L1, RPP25, RPP40, RPS15, RPS23, RPS6KA2, RPUSD4, RRAGD, RRM2, RRP12, RRP9, RSPH1, RSPH4A, RTKN2, RTN2, RTN4IP1, RTTN, RUNDC3A, RUNX2, RUSC2, RXFP3, RXFP4, RXRG, RXYLT1,
RYR3, S100PBP, SAMD12-AS1, SAMD5, SAMD9L, SARM1, SBK1, SCARA5, SCARNA1, SCLY, SCN1A, SCN3B, SCN5A, SCNN1G, SCPEP1, SCRT2, SCUBE2, SDE2, SDF2L1, SDSL, SEC14L1, SEH1L, SELENOI, SEMA4B, SEMA5B,
SEMA7A, SENP1, SENP3, SENP3-EIF4A1, SEPSECS, SEPT5-GP1BB, SERF2, SERGEF, SERHL2, SERPINB8, SERPINE2, SETD6, SEZ6L, SF3B2, SFRP2, SGIP1, SGO1, SGO2, SGTB, SH2B1, SH2D3A, SH2D4A, SH3BGR, SH3BGRL2, SH3TC1,
SHC3, SHCBP1, SHISA3, SIPA1L3, SIRAL1, SIRT3, SIRT6, SKA1, SKA3, SKIC8, SLA, SLC12A2, SLC12A9, SLC15A2, SLC16A10, SLC16A13, SLC16A4, SLC17A5, SLC19A1, SLC20A1, SLC22A2, SLC25A10, SLC25A18, SLC25A19, SLC25A35,
SLC25A42, SLC25A48, SLC26A2, SLC26A5, SLC26A6, SLC27A1, SLC27A4, SLC29A2, SLC2A4RG, SLC2A6, SLC30A1, SLC30A9, SLC33A2, SLC35A3, SLC35D4, SLC35E4, SLC35F2, SLC35G2, SLC37A2, SLC38A9, SLC44A3, SLC47A1, SLC52A2, SLC6A20, SLC7A2,
SLC7A7, SLC9B1, SLCO2A1, SLEAR, SLF1, SLF2, SLFN12, SLIRP, SLITRK5, SLU7, SMC5, SMIM13, SMIM26, SMIM29, SMPD2, SNAI3, SNHG20, SNIP1, SNORA10, SNORA13, SNORA21, SNORA28, SNORA44, SNORA6, SNORA70,
SNORA71E, SNORA7B, SNORA81, SNORA9, SNORD21, SNORD28, SNORD32A, SNORD48, SNORD56B, SNORD60, SNPH, SNRNP40, SNRNP48, SNRPD2, SNX17, SNX29, SNX32, SOCS1, SOD3, SORD, SOX4, SP9, SPAG5, SPAG5-AS1, SPATA18,
SPATA33, SPC25, SPDYA, SPHK1, SPMIP4, SPMIP8, SPOCK3, SPOUT1, SPPL2A, SPSB3, SPSB4, SPTBN5, SPTSSB, SRD5A1, SREBF2, SREK1IP1, SRPRA, SRSF12, SSBP1, SSH2, SSR4, ST3GAL4, ST3GAL5, ST3GAL6, STAC2,
STARD13, STAT5A, STBD1, STIL, STK11IP, STK3, STK32B, STPG2, STRA13, STRADA, STRIP2, STXBP4, SULF2, SULT1A2, SUMF1, SUOX, SUPT3H, SURF2, SUSD4, SUV39H1, SUV39H2, SYNJ1, SYPL2, SYT7, SYTL2,
SYVN1, TACO1, TAF6L, TANGO6, TATDN3, TAX1BP3, TBC1D14, TBC1D24, TBC1D31, TBC1D7, TBC1D9, TBCK, TBKBP1, TBR1, TBXA2R, TCF24, TCF7, TDP1, TDRKH, TEDC2, TEKT3, TEPSIN, TESK1, TFAM, TFPT,
THAP10, THAP7-AS1, THEM6, THOC1, THOC5, THSD7A, THY1, THYN1, TIGD3, TIGD5, TIGD6, TIMCC, TIMELESS, TIMM13, TIMM17B, TIMM9, TIMP1, TLCD3A, TLCD4-RWDD3, TLL2, TLR1, TLR5, TMCO4, TMED1, TMED3,
TMEM101, TMEM120B, TMEM132E, TMEM135, TMEM140, TMEM144, TMEM161A, TMEM161B, TMEM17, TMEM192, TMEM196, TMEM208, TMEM214, TMEM219, TMEM234, TMEM237, TMEM253, TMEM256, TMEM256-PLSCR3, TMEM38B, TMEM43, TMEM52, TMEM54, TMEM67, TMEM74,
TMEM86B, TMEM97, TMT1B, TMUB2, TNFAIP1, TNFSF13B, TNFSF18, TOMM22, TOMM40, TONSL, TOP1MT, TOP2A, TOPBP1, TOR3A, TOX4, TP53, TP53TG1, TPGS2, TPMT, TPX2, TRAIP, TRAP1, TRAPPC12, TRAPPC2, TRAPPC2B,
TRAPPC2L, TRAPPC9, TRHDE, TRIAP1, TRIM17, TRIM23, TRIM35, TRIM36, TRIM59, TRIM62, TRIM7, TRIP10, TRIP6, TRMT2A, TRMT6, TROAP, TSACC, TSC22D4, TSPAN8, TSR1, TTC13, TTC22, TTC36, TTC39C, TTK,
TTLL1, TTLL13, TTLL5, TTPAL, TUBA8, TUBB3, TWNK, TXNDC8, TXNDC9, TXNL4B, TYSND1, TYW3, UACA, UBAP2L, UBE2C, UBE2D4, UBL4A, UBL7, UBR7, UBXN1, UBXN8, UCK1, UCP1, UFL1, ULBP1,
ULK3, UNC5C, UQCC1, UQCR10, UQCRH, UQCRQ, URGCP, UROD, USE1, USH1G, USP18, USP2, USP27X, USP36, USP43, USP49, USP51, USP53, USP6NL, VAV2, VAX2, VCPIP1, VGLL2, VMA22, VPS13A,
VPS18, VPS28, VPS33A, VPS53, VRK3, VSNL1, VTI1A, VWA3A, WDR18, WDR3, WDR35, WDR4, WDR5B, WDR7, WIPF2, WNK4, WNT3, WNT4, WNT6, WRAP73, WSCD1, XAB2, XPNPEP1, XRCC2, XRCC6,
XRN2, YARS1, YJU2, YME1L1, YRDC, ZBTB26, ZBTB37, ZBTB47, ZBTB7C, ZBTB8B, ZC2HC1B, ZCCHC18, ZCCHC9, ZCRB1, ZDHHC12, ZDHHC23, ZDHHC6, ZFAND2A, ZFAND4, ZFP3, ZFP30, ZFP69B, ZFP82, ZFP90, ZFYVE28,
ZIC1, ZIC2, ZKSCAN2, ZKSCAN4, ZMAT5, ZNF112, ZNF132, ZNF133, ZNF141, ZNF165, ZNF169, ZNF18, ZNF181, ZNF204P, ZNF214, ZNF222, ZNF230, ZNF234, ZNF235, ZNF251, ZNF252P, ZNF260, ZNF271P, ZNF283, ZNF284,
ZNF300, ZNF300P1, ZNF331, ZNF334, ZNF343, ZNF35, ZNF382, ZNF415, ZNF420, ZNF438, ZNF440, ZNF446, ZNF45, ZNF454, ZNF470, ZNF473CR, ZNF480, ZNF487, ZNF491, ZNF500, ZNF510, ZNF513, ZNF517, ZNF524, ZNF525,
ZNF527, ZNF528, ZNF529, ZNF542P, ZNF543, ZNF544, ZNF546, ZNF547, ZNF559-ZNF177, ZNF568, ZNF570, ZNF573, ZNF577, ZNF579, ZNF580, ZNF584, ZNF592, ZNF594, ZNF605, ZNF606, ZNF610, ZNF611, ZNF613, ZNF614, ZNF620,
ZNF621, ZNF623, ZNF628, ZNF646, ZNF660, ZNF668, ZNF696, ZNF7, ZNF701, ZNF702P, ZNF749, ZNF763, ZNF765, ZNF788P, ZNF793, ZNF8, ZNF804B, ZNF808, ZNF815P, ZNF816, ZNF816-ZNF321P, ZNF829, ZNF835, ZNF846, ZNF850,
ZNF878, ZNF93, ZNHIT1, ZP3, ZPR1, ZRANB1, ZSCAN16, ZSCAN22, ZSCAN23, ZSCAN29, ZSCAN30
